# slc6a2

Organism: Homo sapiens
Source: Harmonizome dataset GeneRIF Biological Term Annotations
Set type: biological term
Association: gene-biological term associations from literature-supported statements describing functions of genes
Measurement: association by literature curation

solute carrier family 6 (neurotransmitter transporter), member 2. This gene encodes a member of the sodium:neurotransmitter symporter family. This member is a multi-pass membrane protein, which is responsible for reuptake of norepinephrine into presynaptic nerve terminals and is a regulator of norepinephrine homeostasis. Mutations in this gene cause orthostatic intolerance, a syndrome characterized by lightheadedness, fatigue, altered mentation and syncope. Alternatively spliced transcript variants encoding different isoforms have been identified in this gene.[provided by RefSeq, Feb 2010] (NCBI Entrez Gene Database, 6530)

Genes (2):
- ADRA2A (adrenoceptor alpha 2A)
- SLC6A2 (solute carrier family 6 member 2)
